i-AAA complex
Schizosaccharomyces pombe, Gene Ontology annotations

Protease complex of the mitochondrial inner membrane whose catalytic residues lie on the intermembrane space side of the inner membrane; involved in mitochondrial protein turnover. Contains a subunit belonging to the AAA family of ATP-dependent metalloproteases.

Identifier: GO:0031942
Parent terms: is a inner mitochondrial membrane protein complex
Aspect: cellular component
Evidence codes: IBA biological aspect of ancestor; ISO sequence orthology

Genes annotated directly (2):
- mgr3 (TPR repeat-containing protein): part of, IBA
- yme1 (i-AAA protease Yme1): part of, ISO
